Organism: Homo sapiens
Source: Harmonizome dataset PFOCR Pathway Figure Associations 2023
Set type: pathway

Genes (13):
- MYD88 (MYD88 innate immune signal transduction adaptor)
- TLR8 (toll like receptor 8)
- IRF7 (interferon regulatory factor 7)
- IRF3 (interferon regulatory factor 3)
- TLR5 (toll like receptor 5)
- TLR9 (toll like receptor 9)
- TLR4 (toll like receptor 4)
- IRAK4 (interleukin 1 receptor associated kinase 4)
- TRAF6 (TNF receptor associated factor 6)
- TLR3 (toll like receptor 3)
- TRAF3 (TNF receptor associated factor 3)
- TIRAP (TIR domain containing adaptor protein)
- TLR7 (toll like receptor 7)

Set: PMC2963142__F1
TLR signaling pathway and downstream effector molecules (Pathway Figure Optical Character Recognition, )
Study: PMC2963142
Link: https://pfocr.wikipathways.org/figures/PMC2963142__F1.html
